# PMC4629004 F2

Organism: Homo sapiens
Source: Enrichr library PFOCR Pathways 2023
Set type: genes read from a pathway figure of a published paper
Resource: https://pfocr.wikipathways.org/

Genes (77):
- DDIT4 (DNA damage inducible transcript 4)
- EIF1 (eukaryotic translation initiation factor 1)
- EIF2AK1 (eukaryotic translation initiation factor 2 alpha kinase 1)
- EIF3A (eukaryotic translation initiation factor 3 subunit A)
- EIF3B (eukaryotic translation initiation factor 3 subunit B)
- EIF3C (eukaryotic translation initiation factor 3 subunit C)
- EIF3D (eukaryotic translation initiation factor 3 subunit D)
- EIF3E (eukaryotic translation initiation factor 3 subunit E)
- EIF3F (eukaryotic translation initiation factor 3 subunit F)
- EIF3G (eukaryotic translation initiation factor 3 subunit G)
- EIF3H (eukaryotic translation initiation factor 3 subunit H)
- EIF3I (eukaryotic translation initiation factor 3 subunit I)
- EIF3J (eukaryotic translation initiation factor 3 subunit J)
- EIF3J1
- EIF3J2
- EIF3K (eukaryotic translation initiation factor 3 subunit K)
- EIF3M (eukaryotic translation initiation factor 3 subunit M)
- EIF4B (eukaryotic translation initiation factor 4B)
- EIF4G1 (eukaryotic translation initiation factor 4 gamma 1)
- EIF4G2 (eukaryotic translation initiation factor 4 gamma 2)
- ELF2 (E74 like ETS transcription factor 2)
- ELF3 (E74 like ETS transcription factor 3)
- ELF5 (E74 like ETS transcription factor 5)
- FAU (FAU ubiquitin like and ribosomal protein S30 fusion)
- IRS1 (insulin receptor substrate 1)
- MTOR (mechanistic target of rapamycin kinase)
- PAIP2 (poly(A) binding protein interacting protein 2)
- PPM1L (protein phosphatase, Mg2+/Mn2+ dependent 1L)
- PPP2R1A (protein phosphatase 2 scaffold subunit Aalpha)
- PPP2R3A (protein phosphatase 2 regulatory subunit B''alpha)
- PPP2R5A (protein phosphatase 2 regulatory subunit B'alpha)
- PRKAA2 (protein kinase AMP-activated catalytic subunit alpha 2)
- PRKAB2 (protein kinase AMP-activated non-catalytic subunit beta 2)
- RPL11 (ribosomal protein L11)
- RPL13A (ribosomal protein L13a)
- RPL15 (ribosomal protein L15)
- RPL17 (ribosomal protein L17)
- RPL17-PS8
- RPL18 (ribosomal protein L18)
- RPL19 (ribosomal protein L19)
- RPL21 (ribosomal protein L21)
- RPL22 (ribosomal protein L22)
- RPL23 (ribosomal protein L23)
- RPL24 (ribosomal protein L24)
- RPL27 (ribosomal protein L27)
- RPL27A (ribosomal protein L27a)
- RPL35A (ribosomal protein L35a)
- RPL36A (ribosomal protein L36a)
- RPL38 (ribosomal protein L38)
- RPL8 (ribosomal protein L8)
- RPS10 (ribosomal protein S10)
- RPS12 (ribosomal protein S12)
- RPS14 (ribosomal protein S14)
- RPS15 (ribosomal protein S15)
- RPS15A (ribosomal protein S15a)
- RPS16 (ribosomal protein S16)
- RPS17 (ribosomal protein S17)
- RPS18 (ribosomal protein S18)
- RPS19 (ribosomal protein S19)
- RPS2 (ribosomal protein S2)
- RPS20 (ribosomal protein S20)
- RPS21 (ribosomal protein S21)
- RPS24 (ribosomal protein S24)
- RPS25 (ribosomal protein S25)
- RPS26 (ribosomal protein S26)
- RPS27A (ribosomal protein S27a)
- RPS29 (ribosomal protein S29)
- RPS3 (ribosomal protein S3)
- RPS4X (ribosomal protein S4 X-linked)
- RPS4Y1 (ribosomal protein S4 Y-linked 1)
- RPS5 (ribosomal protein S5)
- RPS6 (ribosomal protein S6)
- RPS6KA2 (ribosomal protein S6 kinase A2)
- RPS7 (ribosomal protein S7)
- RPS8 (ribosomal protein S8)
- RPS9 (ribosomal protein S9)
- RPSA (ribosomal protein SA)

Study: PMC4629004
